Organism: Drosophila melanogaster
Source: Gene Ontology annotations
Aspect: molecular function
Evidence codes: IPI physical interaction

Genes annotated directly (1):
- CLIP-190 (Cytoplasmic linker protein 190): enables, IPI with jar PMID:25694447

Further genes annotated to more specific terms (2):
Cam, Acam

GO term: myosin VI heavy chain binding
Binding to a heavy chain of a myosin VI complex.
Identifier: GO:0070854
Parent terms: is a myosin heavy chain binding; is a myosin VI binding
Child terms with annotated genes: myosin VI head/neck binding (2)
